microRNA set: GO0017076 purine nucleotide binding
Species: Mus musculus
Database: miEAA, miRWalk GO mature

microRNAs (3):
mmu-miR-133a-3p mmu-miR-206-3p mmu-miR-1a-3p
